Relations of Homo sapiens ENTPD4 in curated interaction databases, through Pathway Commons

ENTPD4 interacts with ATP13A3 (BioGRID) [PMID 33961781]; ATP2A1 (BioGRID) [PMID 33961781]; ATP2A3 (IntAct/BioGRID) [PMID 28514442, 33961781]; CD79B (IntAct/BioGRID) [PMID 28514442, 33961781]; CFTR (IntAct) [PMID 26618866]; FAS (BIND) [PMID 16109372]; GABRE (IntAct/BioGRID) [PMID 26186194, 28514442, 33961781]; GP9 (BioGRID) [PMID 33961781]; GPR182 (BioGRID) [PMID 33961781]; HFE (BioGRID) [PMID 33961781]; LRRC55 (BioGRID) [PMID 33961781]; PCYOX1 (IntAct/BioGRID) [PMID 28514442, 33961781]; PDZD8 (IntAct/BioGRID) [PMID 28514442]; PTPRC (BIND) [PMID 16001081]; RPS27 (IntAct/BioGRID) [PMID 21988832]; SCN3B (IntAct/BioGRID) [PMID 28514442]; TSPAN15 (BioGRID) [PMID 33961781]; TTYH1 (BioGRID) [PMID 33961781]; TYW1B (IntAct/BioGRID) [PMID 28514442, 33961781].